Organism: Homo sapiens
Source: Enrichr library Rummagene kinases
Set type: gene sets mined from supplementary tables of open-access papers
Resource: https://rummagene.com/

Genes (49):
ACVR2A AKAP9 ANO4 AR AVPR1A B4GALT6 BCL2L1 CD302 CYP7B1 DAB1 EEF1A2 ELMO1 EZR F3 FAM111A FRAS1 GLIS1 GPRC5C HTRA4 IGF1 IL6 ITGA3 KAZALD1 KIT LARP6
LEP LGI4 MAF MET MMP17 OSTN PDE3A PFKL PI15 PLXDC2 RAMP1 RBMS3 RC3H1 SDK1 SFRP2 SFRP4 SLCO4C1 SMPDL3A SNRPE SPATA13 SPOCD1 TBC1D1 TCF4 TMEM119

Gene set: PMC6308911-mmc1.xlsx-ChEA IR IGH NGH-Unnamed 30 INSR
Study: PMC6308911
